Organism: Homo sapiens
Source: Harmonizome dataset GO Biological Process Annotations 2015
Set type: biological process

Genes (7):
ADRB1, ADRB2, ADRB3, IL1A, IL1B, IL1RN, PTGER3

Set: heat generation
Any homeostatic process in which an organism produces heat, thereby raising its internal temperature. (Gene Ontology, GO_0031649)
Link: http://amigo.geneontology.org/amigo/term/GO:0031649
